ZNF575 (zinc finger protein 575)
Homo sapiens, ChEA3 tissue library, other lower GI

Content: genes co-expressed with the factor in samples of this tissue

Co-expressed genes (300):
ZNF511, DOLK, NCDN, NAT14, RPS19, NDUFAF8, BLOC1S3, URM1, RTF1, SNRPA, RP11-134E15.2, STX4, P3H4, RPL35AP21, TAB1, DGCR6L, REM1, CUEDC2, TSPAN4, MAPK12, RNASEH2C, PHF23, CACNB3, RARRES2, C1QTNF5,
ARMC6, PCBP3, CTD-2013N17.1, DNPH1, SDR39U1, HSD17B10, CDC42EP2, APBA2, PRCC, MROH8, CCDC102A, GALK1, TCEAL3, PDE4A, MVB12A, RAB7B, TADA3, HSPB1, B4GALT2, TAFA5, RPL18P11, ECE2, ABHD14A, PRAF2, ACD,
NOC2L, ISG15, MRPS6, RPL18, NUMBL, MIS18A, STING1, AKT1S1, FAM89B, TBL3, RP3-323K23.3, LURAP1, SHISA4, COX7A1, SELENOM, IFRD2, PARK7, TIMM13, CSDC2, R3HCC1, MED10, METRN, ZNF428, ANKRD65, RABAC1,
FNDC4, HCFC1R1, IFI27L2, CDC42EP1, RFXANK, AKIP1, ERCC1, VPS35L, TAF6, RNPS1, SLC25A6, CDIP1, RPL18A, RP11-613M5.1, KCTD17, PSMB6, PKIG, BAD, CHID1, LMF2, NTMT1, EIF3G, APOBEC3C, NDUFS6, TESK1,
MLST8, NDUFA11, SEZ6L2, RPL18P13, TRMT1, ZNF497, PELP1, RPP25, RRAS, UBXN1, RBP1, VARS1, ZNF576, PALM, BEX3, NME1, GADD45G, AC012314.1, AC012314.2, AC012314.3, AC012314.4, AC012314.5, AC012314.6, MRPS12, RPL29,
PTMS, VEGFB, SAMD11, CUTA, WHR1, B3GAT3, PLCD3, ZNF703, DNAJB12, RPL10AP5, LHPP, COPS6, TMEM59L, SELENOH, FARSA, CCDC106, APBB1, EMP3, NDUFAF3, DHRS4, PHYHIP, CENPBD2P, MRPL12, GPR137, NDUFS7,
STAC2, IGFBP6, SCAND1, NRSN2, BOLA2, DCTN3, CTD-2375G15.1, HAGHL, RIN1, ISY1, IFITM2, RTL8A, UQCC2, RNASEK, PPDPF, FDX2, ACTBP1, C12orf57, DOHH, REX1BD, MRPS24, EIF4EBP1, SLIRP, UBL7, DRG2,
SORBS3, POLR2L, SEC61B, FAHD2B, SF3A2, VKORC1, SNAPC2, NDUFS8, PRRT1, POLR2F, RTL8C, LDOC1, NHP2, NUDT16L1, CD99, IER5L, MDK, ARHGAP1, TMED1, HOXA6, NPC2, TCEANC2, CCDC28B, FLYWCH2, ARF5,
ING1, APOC1, RPS15, ECSIT, PTDSS2, TCEAL4, LIMD2, CLTA, TGFB1I1, OTUB1, ANXA2R, RAB11B, AIP, IFITM1, FLT3LG, ZNF358, SMIM45, SART1, SOX12, PPP1R14BP3, VAMP5, CDK5, SLX9, PDLIM2, COX6C,
CHCHD6, IRF2BP1, MAD2L2, PNKP, S100A6, RPUSD3, RWDD1, MIIP, DLGAP4, LSM7, GPS1, AC016739.2, SF3B6, DMAC1, BBLN, AC011530.4, DGCR6, ATP1B2, SRM, RPUSD1, NACAD, ALKBH2, AHDC1, RNH1, TMEM35B,
CEND1, ISOC2, LAG3, RP11-81A22.5, YJU2, RPS5, EBF4, APRT, TELO2, TMEM39B, CAVIN3, PLTP, RPS29, MAP2K7, IFI35, SGTA, SF3B4, ELP6, UROD, LY6E, TMEM115, HOMER3, PTPMT1, TSSC4, SNRPD2,
NABP2, NPM3, ARID5A, INAFM1, IFT43, NDUFAF2, RPS23, TCF7L2, PSMB7, G6PD, YIPF2, GET3, SCO2, SDR42E2, PDLIM4, MNT, LRPAP1, CLPP, PRKAR1B, ADISSP, CSNK2B, RNF25, PGLS, COMMD1, SNHG32
